# chemical compound accumulation: increased (3-hydroxykynurenine)

Organism: Saccharomyces cerevisiae S288C
Source: Saccharomyces Genome Database phenotype annotations

Genes whose perturbation gives this phenotype (1):
- BNA2 (dioxygenase BNA2): overexpression, classical genetics, >170-fold increase in 3-hydroxykynurenine, a metabolite of the biosynthesis of NAD+ (BNA) pathway, i PMID:32493904

Parent terms: is a chemical compound accumulation: increased
